# AASS

Organism: Homo sapiens
Source: Harmonizome dataset Pathway Commons Protein-Protein Interactions
Set type: interacting protein
Association: protein-protein associations from low-throughput or high-throughput protein-protein interaction data
Measurement: association by data aggregation

aminoadipate-semialdehyde synthase. This gene encodes a bifunctional enzyme that catalyzes the first two steps in the mammalian lysine degradation pathway. The N-terminal and the C-terminal portions of this enzyme contain lysine-ketoglutarate reductase and saccharopine dehydrogenase activity, respectively, resulting in the conversion of lysine to alpha-aminoadipic semialdehyde. Mutations in this gene are associated with familial hyperlysinemia. [provided by RefSeq, Jul 2008] (NCBI Entrez Gene Database, 10157)

Genes (422):
AARS2, ABCB7, ACAD9, ACADVL, ACOT8, ACOT9, ACTL6A, AFG3L2, AGK, AIFM1, AKAP8, AKAP8L, ALDH18A1, ALDH1B1, ALDH1L2, ALDH2, AP2M1, ARF4, ARHGEF2, ARL1, ASS1, ATAD3A, ATAD3B, ATP1A1, ATP2A2,
ATP5F1A, ATP5F1B, ATP5F1C, ATP5MF, ATP5MG, ATP5PB, ATP5PD, BCR, C1QBP, CCN1, CCT2, CCT3, CCT4, CCT5, CCT6A, CCT8, CDK1, CEPT1, CHCHD1, CHD4, CHTF18, CLPX, COPG1, COPG2, COQ8A,
COX4I1, CPT2, CSE1L, DAP3, DBT, DCP1A, DDX1, DDX20, DDX28, DDX3X, DDX52, DHX15, DHX30, DIMT1, DLD, DNAJA2, DNAJA3, DNAJB6, DPM1, DYNC1H1, ECH1, ECI1, EEF1G, EFTUD2, EIF3E,
EIF3I, EIF4A1, EIF4ENIF1, ELP1, EP400, ERAL1, ERCC3, ERLIN2, ETFA, FANCD2, FARS2, FASTKD1, FASTKD2, FBL, FBXW7, FBXW8, FLAD1, GADD45GIP1, GANAB, GCDH, GCN1, GLDC, GLUD1, GRPEL1, GRSF1,
GTF2I, GTF3C1, GTF3C2, GTF3C3, GTF3C4, GTPBP10, H2BC13, HACL2, HADHA, HADHB, HARS2, HASPIN, HDAC1, HDAC2, HDHD5, HELLS, HIGD1A, HK1, HNF4A, HNRNPA0, HNRNPDL, HNRNPF, HNRNPK, HSD17B10, HSPA1B,
HSPA9, HSPB1, HSPD1, HSPH1, HUWE1, IDH3A, IDH3B, IDH3G, IGF2BP1, IGF2BP2, IMMT, IPO13, IPO4, IPO7, IPO9, IQGAP2, IQGAP3, IRAK1, IRS4, ISCA1, KARS1, KPNA2, KPNA4, KPNB1, LETM1,
LMNA, LONP1, LRPPRC, MALSU1, MAPKAP1, MARS1, MAX, MCAT, MCCC2, MCM7, MCU, ME2, METTL17, MMAB, MMS19, MMUT, MOGS, MOV10, MRM1, MRM3, MRPL1, MRPL10, MRPL11, MRPL12, MRPL13,
MRPL14, MRPL15, MRPL16, MRPL17, MRPL18, MRPL19, MRPL2, MRPL20, MRPL21, MRPL22, MRPL24, MRPL27, MRPL28, MRPL3, MRPL32, MRPL37, MRPL39, MRPL4, MRPL40, MRPL41, MRPL43, MRPL44, MRPL46, MRPL47, MRPL48,
MRPL49, MRPL50, MRPL51, MRPL54, MRPL55, MRPL58, MRPL9, MRPS10, MRPS11, MRPS14, MRPS15, MRPS16, MRPS17, MRPS18A, MRPS18B, MRPS2, MRPS21, MRPS22, MRPS23, MRPS24, MRPS25, MRPS26, MRPS27, MRPS28, MRPS30,
MRPS31, MRPS34, MRPS35, MRPS5, MRPS6, MRPS7, MRPS9, MRRF, MSH2, MSH3, MSH6, MTG1, MTIF2, MTPAP, MTRES1, MYBBP1A, MYC, MYO5C, MYO9A, MYO9B, NDUFA13, NDUFA5, NDUFA8, NDUFA9, NDUFAF3,
NDUFS1, NDUFS2, NDUFS3, NDUFS8, NDUFV1, NEK9, NGRN, NIPSNAP1, NME4, NOA1, NONO, NOP56, NSUN4, NUCLEOLIN, NUP133, NUP153, OAT, ONECUT1, OXA1L, P4HA1, PARS2, PCBP1, PCCB, PDK3, PELO,
PGAM5, PHB1, PHB2, PLK1, PLOD3, PMPCA, PMPCB, PNPT1, POLD1, POLDIP2, POLE, POLR2A, POLR2B, POLRMT, PPP1CA, PPP6C, PPT1, PRDX4, PRDX5, PRKDC, PRORP, PRPF6, PSMA1, PSMA2, PSMA3,
PSMA4, PSMA5, PSMA7, PSMB1, PSMB3, PSMB4, PSMB5, PSMC1, PSMC2, PSMC3, PSMC4, PSMC6, PSMD2, PSMD3, PSMD4, PSME4, PTCD1, PTCD3, PTGES2, PTPN14, PUS1, PUSL1, PXN, PYCR2, RAF1,
RANBP2, RARS2, RBFA, RCC1L, RFC2, RFC3, RFC5, RNGTT, RNH1, RPN1, RPN2, RPP30, RPUSD3, RPUSD4, RUVBL1, RUVBL2, SARS1, SARS2, SDHA, SEC61A1, SFXN1, SHMT2, SHOC2, SKP1, SLC25A1,
SLC25A10, SLC25A11, SLC25A12, SLC25A13, SLC25A18, SLC25A3, SLC25A4, SLC25A5, SLC25A6, SLIRP, SLIT2, SMARCA5, SMARCC1, SMC2, SMC4, SNRNP200, SPTLC1, SQOR, SQSTM1, SSBP1, SSR4, STOML2, SUCLA2, SUCLG1, SUPV3L1,
TARS2, TCP1, TEFM, TERF2, TFAM, TFB1M, THNSL1, TIMM21, TMLHE, TMPO, TOP1, TOP2A, TRIM28, TRMT10C, TRMT1L, TRRAP, TRUB2, TTC27, TUBA4A, TUBG1, TUBGCP2, TUFM, TWNK, U2SURP, UBC,
UBE3C, UBR2, UQCRC1, UQCRC2, UQCRFS1, VARS2, VDAC1, VDAC3, WDR77, XPO1, XPO5, XPOT, XRCC5, XRCC6, XRN1, YARS2, YME1L1, YWHAB, YWHAE, YWHAQ, ZNF121, ZNF281

Link: http://www.ncbi.nlm.nih.gov/gene/10157
